Organism: Mus musculus
Source: miEAA, miRTarBase mature

microRNAs (1):
mmu-miR-1953

microRNA set: Ube2g1
